DL-Benzylsuccinic acid
Homo sapiens, Probes & Drugs

Targets (4):
- CPA1 (carboxypeptidase A1): biochemical pActivity 6.4
- CPA3 (carboxypeptidase A3): biochemical pActivity 6.35
- CPB1 (carboxypeptidase B1): biochemical pActivity 4.92
- CPB2 (carboxypeptidase B2): biochemical pActivity 5.8
